# Caspase Activation Via Death Receptors In Presence Of Ligand R-HSA-140534

Organism: Homo sapiens
Source: Enrichr library Reactome 2022
Set type: genes taking part in a curated pathway
Resource: https://reactome.org/download-data

Genes (16):
CFLAR, TRADD, TICAM1, FADD, LY96, TLR4, TMED7-TICAM2, NDUFA2, CASP8, RIPK1, TNFRSF10A, FASN, TNFRSF10B, TNFSF10, FASLG, TANK
